Organism: Mus musculus
Source: Mouse Genome Informatics, Mammalian Phenotype annotations of single-gene genotypes

Genes whose perturbation gives this phenotype (6):
- Lrrc8a (leucine rich repeat containing 8A VRAC subunit A): Lrrc8a<tm1.1Geha>/Lrrc8a<tm1.1Geha> PMID:24752297
- Ikzf1 (IKAROS family zinc finger 1): Ikzf1<tm2.1Smale>/Ikzf1<tm2.1Smale> PMID:24013668
- Zbtb1 (zinc finger and BTB domain containing 1): Zbtb1<m1Btlr>/Zbtb1<m1Btlr> PMID:22201126
- Msi2 (musashi RNA-binding protein 2): Msi2<Gt(E035H03)Wrst>/Msi2<Gt(E035H03)Wrst> PMID:21613258
- Tsc22d3 (TSC22 domain family, member 3): Tsc22d3<tm1.2Hum>/Y PMID:22556341
- Mirc14: Mirc14<tm1.2Czc>/Mirc14<tm1.2Czc> PMID:22916024

Phenotype: decreased DN3 thymocyte number
reduced number of thymocytes that have the cell surface marker phenotype CD4-negative, CD8-negative, CD44-negative, and CD25-positive and expressing the T cell receptor beta-chain in complex with the pre-T cell receptor alpha chain.
Identifier: MP:0010134
Synonyms: decreased DN3 alpha-beta immature T lymphocyte number; decreased DN3 alpha-beta immature T-cell number; decreased DN3 alpha-beta immature T-lymphocyte number; decreased DN3 cell number; decreased DN3 immature T cell number; decreased TN3 cell number
Parent terms: is a decreased thymocyte number; is a decreased double-negative T cell number
